# familial restrictive cardiomyopathy 1

Organism: Rattus norvegicus
Source: Alliance of Genome Resources disease annotations
Evidence codes: IEA electronic annotation

A restrictive cardiomyopathy that has material basis in heterozygous mutation in the TNNI3 gene on chromosome 19q13.42.

Associated genes (1):
- Tnni3 (troponin I3, cardiac type): implicated via orthology, IEA based on TNNI3 (Hsa)

Identifier: DOID:0111425
Synonyms: RCM1; restrictive cardiomyopathy 1
Parent terms: is a restrictive cardiomyopathy
